Disease: ALPHA-THALASSEMIA/MENTAL RETARDATION SYNDROME, NONDELETION TYPE, X-LINKED
Species: Homo sapiens
Database: DisGeNET, all sources
UMLS: C1845055
Class: Disease or Syndrome

Score 0.3 or more (1):
- ATRX (ATRX chromatin remodeler)

Score 0.1 to 0.3 (3):
- ATR (ATR checkpoint kinase)
- DAXX (death domain associated protein)
- IDH1 (isocitrate dehydrogenase (NADP(+)) 1)

Score below 0.1, mostly text-mined (38):
- TP53 (tumor protein p53)
- MGMT (O-6-methylguanine-DNA methyltransferase)
- SMARCA2 (SWI/SNF related BAF chromatin remodeling complex subunit ATPase 2)
- SMARCA4 (SWI/SNF related BAF chromatin remodeling complex subunit ATPase 4)
- TERT (telomerase reverse transcriptase)
- EGFR (epidermal growth factor receptor)
- SMARCA1 (SNF2 related chromatin remodeling ATPase 1)
- MECP2 (methyl-CpG binding protein 2)
- MED12 (mediator complex subunit 12)
- ALK (ALK receptor tyrosine kinase)
- CD34 (CD34 molecule)
- CDX2 (caudal type homeobox 2)
- CHGA (chromogranin A)
- DSC3 (desmocollin 3)
- MTOR (mechanistic target of rapamycin kinase)
- GFAP (glial fibrillary acidic protein)
- H3-3A (H3.3 histone A)
- H3-3B (H3.3 histone B)
- HIF1A (hypoxia inducible factor 1 subunit alpha)
- IDH2 (isocitrate dehydrogenase (NADP(+)) 2)
- IFNB1 (interferon beta 1)
- MEN1 (menin 1)
- MRE11 (MRE11 double strand break repair nuclease)
- PML (PML nuclear body scaffold)
- PTEN (phosphatase and tensin homolog)
- SRY (sex determining region Y)
- TERC (telomerase RNA component)
- TH (tyrosine hydroxylase)
- PHOX2B (paired like homeobox 2B)
- MBD2 (methyl-CpG binding domain protein 2)
- OLIG2 (oligodendrocyte transcription factor 2)
- SIGMAR1 (sigma receptor chaperone 1)
- ARHGAP26 (Rho GTPase activating protein 26)
- CIC (capicua transcriptional repressor)
- CD274 (CD274 molecule)
- KDM3A (lysine demethylase 3A)
- MAGT1 (magnesium transporter 1)
- LOC110806263
